Ybx1 (Y box protein 1)
Mus musculus, TFLink, small-scale evidence

Targets (7):
- Abcb1a (ATP-binding cassette, sub-family B member 1A): inferred by curator [TRRUST]; PMID 17072343, 29087512
- Avp (arginine vasopressin): inferred by curator [TRRUST]; PMID 29087512, 16934871
- Bmi1 (Bmi1 proto-oncogene, polycomb ring finger): inferred by curator [TRRUST]; PMID 24648416, 29087512
- Egfr (epidermal growth factor receptor): inferred by curator [TRRUST]; PMID 17595327, 29087512
- Mia (MIA SH3 domain containing): inferred by curator [TRRUST]; PMID 23672612, 29087512
- Nono (non-POU-domain-containing, octamer binding protein): inferred by curator [TRRUST]; PMID 24349210, 29087512
- Slc2a3 (solute carrier family 2 (facilitated glucose transporter), member 3): inferred by curator [TRRUST]; PMID 29087512, 15054091
